Gene set: Schwann Cells
Species: Homo sapiens
Database: Enrichr library PanglaoDB Augmented 2021
Set type: marker genes of a cell type
Resource: https://panglaodb.se/

Genes (138):
ADCY5, ADCYAP1R1, AGR2, AGT, ALDOC, ANK2, APLNR, APOD, AQP1, AQP4, ARNT2, ART3, ASPA, ASTN1, ATP1A2, BAG3, BCAS1, BCHE, CADM3, CADM4, CAMK2A, CD82, CHST1, CLDN19, CLIP3,
CMTM5, CNP, CNTFR, CNTN2, COL16A1, CORO2B, CPE, CRYAB, CTHRC1, DAAM2, DAB2IP, DCLK1, EDNRB, EFS, EGFL8, ENTREP1, EPB41L1, EXTL1, FAIM2, FAM107A, FAM13C, FGF1, GAP43, GFAP, GFRA3,
GPR37L1, GPR62, GPRC5B, GRIA2, HAPLN2, HHATL, HSPA12A, HSPB8, ID4, IGFBP5, ITGA7, ITGB4, KCNA1, LAMC1, LGI3, LGI4, LMOD1, LRP4, LRRC4B, MAG, MAP6, MAPK4, MATN2, MEGF10, MPZ,
MT3, NACAD, NDRG1, NDRG4, NF2, NFASC, NGFR, NPY, NRN1, NTM, NTRK1, NTRK2, NTSR2, OLIG1, OPCML, PALM, PCDHB4, PCDHGC3, PDZRN3, PHLDB1, PHYHIP, PHYHIPL, PLP1, PLPPR4, PMP2,
PMP22, POU3F1, PPP1R1B, PRIMA1, PRX, PSD2, PTN, RASL12, RBFOX1, RCAN2, RGS11, RXRG, S100B, SCN4B, SCN7A, SDC3, SEMA3B, SEPTIN9, SHC2, SHISA6, SLC22A17, SLC6A1, SLCO1C1, SORBS1, SOX10,
SPARCL1, STMN1, SYNDIG1, TAGLN, TCEAL6, TCEAL7, THY1, TMEM132C, TMEM178A, TNS2, TRIL, TST, ZCCHC24
